short chain acyl-CoA dehydrogenase deficiency
Drosophila melanogaster, Alliance of Genome Resources disease annotations

A lipid metabolism disorder that is characterized by deficiency of the enzyme short chain acyl-CoA dehydrogenase that results in the inability to convert short chain fatty acids.

Identifier: DOID:0080154
Synonyms: ACADSD; ACADS deficiency; Acyl-Coa dehydrogenase, short-chain, deficiency of; Deficiency of Butyryl-Coa Dehydrogenase; Lipid-Storage Myopathy Secondary to Short-Chain Acyl-Coa Dehydrogenase Deficiency; SCADD
Parent terms: is a lipid metabolism disorder
Evidence codes: IEA electronic annotation

Associated genes (2):
- CG4860 (uncharacterized protein): implicated via orthology, IEA based on ACADS (Hsa), Acads (Mmu)
- Arc42 (Activator-recruited cofactor subunit 42): implicated via orthology, IEA based on ACADS (Hsa), Acads (Mmu)
